Organism: Homo sapiens
Source: ChEA3 tissue library, lung
Content: genes co-expressed with the factor in samples of this tissue

Co-expressed genes (300):
NDST3, MSANTD1, YWHAQP5, ZNF200, ABHD1, FRMD1, RNFT2, KCNN2, RP11-1016B18.1, ABHD18, HECW1, ZNF765, RP11-111M22.2, NANOG, DISP2, ZNF716, CDH7, ATP1A4, ZNF674, SLITRK5, CALN1, SLC36A3, SAG, HINFP, EFCAB11,
ZNF850, MRLN, FLJ42102, SLC19A4P, ZNF234, CTD-2521M24.4, LRRC19, PLEKHD1, ZNF891, RP11-42I10.3, RP1-73A14.2, TUBGCP4, PDZD7, CLLU1, RP11-169L17.3, WNT9B, ZNF568, ZNF320, C2orf92, LLNLF-191E4.2, NOX4, ZNF430, CHST12, ZNF99, RP11-406A20.5,
ZNF527, ASB18, ZNF829, SIGLEC8, RBBP4P6, MPHOSPH9, RBM22P2, MYO15A, RP1-138A5.2, HCG19P, NLRP12, ZNF506, UBXN2A, LINC02210, DGKE, STPG1, ELL2P4, ZNF7, RP11-570J4.2, XXYAC-YR12DB5.1, PKNOX1, SLC13A5, ZNF567, PDE6B, PCDHGA6,
KCNJ14, PCDHA9, ZNF876P, PDE6A, GS1-466O4.5, NUBPL, ZNF382, AP006285.1, AP006285.2, HRK, TM2D3, LRRC2, SLC2A5, KIR3DX1, ZNF225, MTCO3P39, CMB9-22P13.1, CCDC27, ZNF843, C2orf69P4, RP11-359P18.6, FTH1P9, PCDH11Y, TMEM68, POU2F1,
ETFBKMT, POM121L7P, RP11-863N1.4, RAD52, RP11-593P24.4, IGLVI-42, TSEN15P3, RP11-25D10.1, CYP2C60P, ZNF713, KCNG4, CA14, RP1-60G11.1, USP9YP17, IGHVII-51-2, NANOGP3, HNRNPDLP3, TRIM73, RP11-358N4.5, BNIP3P31, RP11-736K12.1, CA5A, IGLVIV-66-1, RP11-485B17.12, RP1-232L24.5,
FAM106A, OPRD1, LRRD1, PRDM7, RP11-617O8.1, RAB9AP1, RAB9AP3, SLC15A1, RP11-111A24.1, TSSC2, MTND4LP19, RP13-60P5.2, RP1-202I21.3, CYP2C59P, CH17-223I5.10, ZBTB8B, HCAR1, USP9YP11, Z97634.3, AC027124.3, ELOCP5, RP5-1021I20.7, RP11-108F14.1, IGLV3-31, RP11-167P23.2,
UBE2V1P10, AP000457.2, RP11-529A4.16, XKR4, AC099799.1, RP11-586K12.5, RP11-690G19.4, TMEM213, CTD-2206N4.4, RP5-905H7.4, AZU1P1, RP11-541G7.4, TRBV5-2, INSYN1, MTND5P41, KRTAP20-4, MTND3P8, MTND2P3, RP11-567B20.1, DLGAP5P1, ELOCP14, ELOCP7, RP5-824H1.1, CFAP68, RP11-25L5.2,
RP11-65E10.1, FXYD6P3, RP11-421B23.2, RPS27P18, NDUFB4P7, IGHVII-49-1, ARSG, RP11-118M12.1, RP11-325K19.6, CYP3A137P, IGLVIV-53, GU182338.2, RP11-373F14.1, RPL21P122, KRTAP19-2, MED17, NEK8, RP11-109F19.1, RP13-526J3.1, GNG5P5, RP11-1299A16.1, ZNF766, GARIN3P1, DLEU1, AIRE,
MTCO1P56, AC087499.8, MPP4, MTND1P1, GS1-115M3.4, IGHVIII-67-3, PNPLA4P1, HLA-DQB3, BPY2DP, RP11-401E14.3, RP11-445P19.2, MS4A10, RP11-162D9.1, RP11-762J3.1, RP11-373F14.2, ZNF273, TRIAP1P1, RPL35AP12, AC010086.5, TRIM60P9Y, CTD-2526L21.2, DEFA11P, RP11-32B5.4, RP4-655C5.7, TSPY16P,
IGLVVI-22-1, RP11-1437A8.7, RP11-23E10.7, RP13-483F6.2, RP1-169P22.2, SLC25A1P2, RP11-160K17.1, RP11-483E23.10, KRTAP9-10P, RP11-281H11.2, MTND4LP25, RP11-17E15.1, OR7G15P, MED15P3, FAM90A22, ELOCP4, RP11-564H18.1, RP11-450H5.3, ZNF426, RP11-586K12.7, OR8G3, TSPY21P, SS18L2P2, RP11-441G8.1, USP9YP24,
ELOCP23, USP9YP22, RP4-810F7.1, BTG4P1, RP11-74M13.3, MTCO3P41, CH17-184J24.5, RP1-37N7.7, CTC-258N23.3, IGLVVII-41-1, RP11-5C23.4, CTD-3216D2.4, AC005042.1, AC006499.9, AC008622.1, AC008641.1, AC011380.1, AC012363.1, AC015818.6, AC016734.1, AC018902.1, AC022210.1, AC026449.1, AC055866.1, AC063956.1,
AC063956.2, AC069499.1, AC073130.2, AC104581.1, AC105009.1, AL049872.1, AL135842.1, AL138751.1, AL158839.1, AL356135.1, AP001888.1, CH17-184J24.2, CH17-184J24.3, CH17-184J24.4, CH17-220P3.1, CH17-220P3.2, CH17-220P3.3, CR759815.1, CR847794.1, GU182354.3, GU182354.5, GU182358.3, IGHD1-1, IGHD1-14, IGHD1-20

Transcription factor: ZNF595 (zinc finger protein 595)
